Oculicosa supermirabilis: curated Gene Ontology annotations
Source: UniProt-GOA
Evidence codes: EXP inferred from experiment

extracellular region (cellular component, GO:0005576)
- C0HLR8 (Kappa-lycotoxin-Os1a): located in, EXP PMID:33597864
